vestibulocochlear nerve formation
Rattus norvegicus, Gene Ontology annotations

The process that gives rise to the vestibulocochlear nerve. This process pertains to the initial formation of a structure from unspecified parts. This sensory nerve innervates the membranous labyrinth of the inner ear. The vestibular branch innervates the vestibular apparatus that senses head position changes relative to gravity. The auditory branch innervates the cochlear duct, which is connected to the three bony ossicles which transduce sound waves into fluid movement in the cochlea.

Identifier: GO:0021650
Parent terms: is a cranial nerve formation; part of vestibulocochlear nerve morphogenesis
Aspect: biological process
Evidence codes: IEA electronic annotation; ISO sequence orthology

Genes annotated directly (6):
- Rplp1 (ribosomal protein lateral stalk subunit P1): involved in, IEA
- LOC100360522 (ribosomal protein P1-like): involved in, IEA
- Neurog1 (neurogenin 1): involved in, IEA; ISO
- Tifab (TIFA inhibitor): involved in, ISO
- Atp8b1 (ATPase phospholipid transporting 8B1): involved in, ISO
- Pax2 (paired box 2): involved in, ISO
